Disease: hypertrichosis
Species: Rattus norvegicus
Database: Rat Genome Database disease ontology annotations
Description: A hair disease characterized by hair growth that is abnormal in quantity or location.
Identifier: DOID:420
Synonyms: hypertrichoses
Parent terms: is a hair disease
Child terms with annotated genes: Fontaine progeroid syndrome (1); Barber-Say syndrome (1); hypertrichotic osteochondrodysplasia Cantu type (2); Ambras type hypertrichosis universalis congenita (1); Oliver-McFarlane syndrome (1); Coffin-Siris syndrome (18); Amaurosis Hypertrichosis (1); Facial Dysmorphism, Hypertrichosis, Epilepsy, Intellectual/Developmental Delay, and Gingival Overgrowth Syndrome (1); Generalized Hypertrichosis Terminalis, with or without Gingival Hyperplasia (1); Facial Hypertrichosis (4)
Evidence codes: ISO sequence orthology

Genes annotated directly (35):
- Abcc9 (ATP binding cassette subfamily C member 9): ISO from ClinVar PMID:22608503
- Ankrd11 (ankyrin repeat domain 11): ISO from ClinVar PMID:21782149
- Arid1b (AT-rich interaction domain 1B): ISO from ClinVar PMID:25741868
- Asxl1 (ASXL transcriptional regulator 1): ISO from ClinVar PMID:25741868
- Bap1 (BRCA1 associated deubiquitinase 1): ISO from ClinVar PMID:25741868
- Bmper (BMP-binding endothelial regulator): ISO from ClinVar PMID:25741868
- Cdk13 (cyclin-dependent kinase 13): ISO from ClinVar PMID:25741868
- Cep290 (centrosomal protein 290): ISO from ClinVar PMID:25741868
- Cnksr2 (connector enhancer of kinase suppressor of Ras 2): ISO from ClinVar PMID:25741868
- Crebbp (CREB binding lysine acetyltransferase): ISO from ClinVar PMID:25741868
- Ctnna1 (catenin alpha 1): ISO from ClinVar PMID:25741868
- Ddx3x (DEAD-box helicase 3, X-linked): ISO from ClinVar PMID:25741868
- Ep300 (EP300 lysine acetyltransferase): ISO from ClinVar PMID:25741868
- Frem1 (Fras1 related extracellular matrix 1): ISO from ClinVar PMID:25741868
- Grin2b (glutamate ionotropic receptor NMDA type subunit 2B): ISO from ClinVar PMID:25741868
- Huwe1 (HECT, UBA and WWE domain containing E3 ubiquitin protein ligase 1): ISO from ClinVar PMID:25741868
- Il1rapl1 (interleukin 1 receptor accessory protein-like 1): ISO from ClinVar PMID:25741868
- Irf2bpl (interferon regulatory factor 2 binding protein-like): ISO from ClinVar PMID:25741868
- Kmt2a (lysine methyltransferase 2A): ISO from ClinVar PMID:25741868
- Mau2 (MAU2 sister chromatid cohesion factor): ISO from ClinVar PMID:25741868
- Naglu (N-acetyl-alpha-glucosaminidase): ISO from ClinVar PMID:10094189
- Nbas (NBAS subunit of NRZ tethering complex): ISO from ClinVar PMID:25741868
- Nbea (neurobeachin): ISO from ClinVar PMID:25741868
- Nf1 (neurofibromin 1): ISO from ClinVar PMID:16944272
- Polr3a (RNA polymerase III subunit A): ISO from ClinVar PMID:25741868
- Pten (phosphatase and tensin homolog): ISO from ClinVar PMID:23161105
- Puf60 (poly-U binding splicing factor 60): ISO from ClinVar PMID:25741868
- Scn2a (sodium voltage-gated channel alpha subunit 2): ISO from ClinVar PMID:25741868
- Scn8a (sodium voltage-gated channel alpha subunit 8): ISO from ClinVar PMID:24888894
- Setd5 (SET domain containing 5): ISO from ClinVar PMID:25741868
- Slc29a3 (solute carrier family 29 member 3): ISO from CTD PMID:19336477
- Smc1a (structural maintenance of chromosomes 1A): ISO from ClinVar PMID:17273969
- Wbp11 (WW domain binding protein 11): ISO from ClinVar PMID:25741868
- Zc4h2 (zinc finger C4H2-type containing): ISO from ClinVar PMID:25741868
- Zeb2 (zinc finger E-box binding homeobox 2): ISO from ClinVar PMID:15121779

Genes annotated directly: ISO from ClinVar (4):
- Bcl11b (BCL11 transcription factor B)
- Med13l (mediator complex subunit 13L)
- Rab3gap1 (RAB3 GTPase activating protein catalytic subunit 1)
- Vps13b (vacuolar protein sorting 13 homolog B)

Further genes annotated to more specific terms (26):
Abca5 Arid1a Arid2 Arsl Bicra Cnnm4 Dpf2 Gigyf1 Ints1 Kcnj8 Kcnk4 Kdm8 Mecp2 Nipbl Plin4 Pnpla6 Slc25a24 Smarca2 Smarca4 Smarcb1 Smarcc2 Smarcd1 Smarce1 Sox11 Sox4
Twist2
